Organism: Homo sapiens
Source: Harmonizome dataset Reactome Pathways 2024
Set type: pathway
Association: protein-pathway associations from curated pathways
Measurement: association by literature curation

Genes (88):
TOMM20 TOMM5 PRKN TUBA3E MFN2 CFTR VDAC2 TUBB6 TBK1 PCNT TUBA1B DYNLL2 TUBA3C TUBB4B CSNK2A2 TUBA8 SQSTM1 ATG12 PLIN3 DYNC1LI1 PRKAB1 TUBB8 TUBA4B PRKAB2 TUBB1
DYNC1H1 TUBAL3 USP30 ULK1 TUBB2A DYNC1I2 PLIN2 OPTN MAP1LC3A TOMM6 IFT88 TOMM7 UBE2D3 ARL13B VDAC1 ATM VIM HDAC6 CETN1 UBE2N PRKAG3 PGAM5 HSP90AA1 PRKAG2 PARK7
UBA52 RPS27A TUBB2B TUBA1A HSF1 PRKAG1 TUBB3 PRKAA2 ATG5 CSNK2A1 VDAC3 FUNDC1 DYNLL1 VCP HSPA8 MTERF3 UBE2L3 NBR1 MFN1 TOMM22 UBC DYNC1I1 PEX5 MAP1LC3B TOMM40
TUBA1C ATG9A TOMM70 TUBB8B DYNC1LI2 TUBB4A UBE2D2 UBB TUBA4A UBE2V1 CSNK2B PINK1 SRC

Set: Selective autophagy
Link: https://reactome.org/PathwayBrowser/#/R-HSA-9663891
